Phenotype: resistance to chemicals: decreased (6-anilino-5,8-quinolinedione)
Species: Saccharomyces cerevisiae S288C
Database: Saccharomyces Genome Database phenotype annotations
Parent terms: is a resistance to chemicals: decreased

Genes whose perturbation gives this phenotype (8):
- HOS1 (histone deacetylase): overexpression, competitive growth PMID:16415861
- IRC8 (Irc8p): overexpression, competitive growth PMID:16415861
- YDR222W (uncharacterized protein): overexpression, competitive growth PMID:16415861
- YMD8 (Ymd8p): overexpression, competitive growth PMID:16415861
- RIM11 (serine/threonine protein kinase RIM11): overexpression, competitive growth PMID:16415861
- FET4 (Fet4p): overexpression, competitive growth PMID:16415861
- YKR075C (uncharacterized protein): overexpression, competitive growth PMID:16415861
- SGN1 (Sgn1p): overexpression, competitive growth PMID:16415861
